# hair follicle cell proliferation

Organism: Gallus gallus
Source: Gene Ontology annotations
Aspect: biological process
Evidence codes: IEA electronic annotation

The multiplication or reproduction of hair follicle cells, resulting in the expansion of a cell population.

Genes annotated directly (1):
- RHBDF2 (rhomboid 5 homolog 2): involved in, IEA

Identifier: GO:0071335
Parent terms: is a cell population proliferation
